Set: telomere organization (GO:0032200)
Species: Caenorhabditis elegans
Database: WormEnrichr library GO Biological Process AutoRIF Predicted zscore
Set type: genes predicted for the term from their co-expression with genes already linked to it

Genes (200):
abi-1, act-2, air-1, aka-1, aly-2, ani-1, apr-1, ari-1.4, asfl-1, asps-1, B0205.9, B0261.7, bath-30, bath-42, blos-9, bra-2, brc-1, brf-1, bud-31, C02B10.4, C08F8.3, C08H9.16, C13G5.2, C16C8.12, C27D8.4,
C47E8.4, C49F5.6, C50B6.3, C50E3.5, C50F2.2, cdc-25.1, cdc-5L, cdk-1, cdl-1, ced-2, ced-4, ced-9, cfp-1, chk-1, citk-2, cmt-1, cpsf-4, crn-1, ctf-4, cyb-2.1, cyk-4, cyn-10, D2030.8, daf-18, deps-1,
drsh-1, dsb-2, dscc-1, dsh-2, dvc-1, eelo-1, efl-1, egg-3, emb-5, F07H5.10, F09G2.8, F14D7.2, F26A1.1, F40F8.11, F41G3.6, F46B6.5, F48A11.4, fbxa-206, fem-3, fsn-1, gfl-1, gld-3, gldi-5, gln-6, glp-1,
gon-14, gon-4, gpd-1, gsox-1, gtf-2H3, H04D03.2, haps-1, har-2, hcp-6, hel-1, him-1, hop-1, hpr-17, htz-1, icp-1, inx-22, isw-1, jhdm-1, K07A1.17, K09E3.7, kbp-2, lex-1, lin-37, lin-54, lsd-1,
mcm-10, mcm-7, mdt-8, meg-1, meg-2, meg-3, mei-1, mes-4, mex-5, mex-6, mina-1, mip-2, mis-12, mre-11, mrg-1, mut-7, nasp-2, nefr-1, nemp-1, nyn-2, oma-2, oops-1, orc-1, orc-4, pabp-2,
pcn-1, phf-30, picc-1, pid-3, pie-1, pig-1, plk-1, pmlr-1, pola-1, pole-1, pos-1, pqn-59, pri-1, prom-1, psf-3, puf-6, R02F2.4, rad-51, rae-1, ran-1, rcor-1, rde-4, rfc-3, rif-1.1, rpb-3,
rtfo-1, samp-1, sas-6, scc-1, set-14, sgo-1, ska-1, skr-17, smc-4, smc-5, smc-6, snpc-1.2, snpc-4, spn-4, ssup-72, suds-3, sup-17, supr-1, sut-6, swah-1, swsn-2.2, swsn-7, T09B9.1, T12G3.6, T19H12.2,
T22D1.5, T24D1.2, tba-1, tbp-1, tcab-1, tdpt-1, tim-1, top-2, tost-1, trcs-1, trul-1, unc-59, usp-48, vrk-1, W03C9.2, W06B4.1, wee-1.3, Y50D4C.6, Y54G2A.12, zen-4, zipt-2.4, zipt-7.1, ZK287.7, ztf-1, ztf-8
